Organism: Homo sapiens
Source: Harmonizome dataset GeneRIF Biological Term Annotations
Set type: biological term
Association: gene-biological term associations from literature-supported statements describing functions of genes
Measurement: association by literature curation

Genes (29):
AR, ASH2L, ATR, BRCA1, BRINP1, CCAR2, CRNN, CSNK2A1, EMSY, ESR1, ESR2, GTF2I, HCFC1, HDAC3, HSF1, KAT8, KLK3, KSR1, MCC, NR1D1, PRKAA1, PRKACA, RBP5, RPS19BP1, SIRT1,
SUV39H1, TP53, WDR5, ZNF326

Set: dbc1
